Organism: Homo sapiens
Source: Enrichr library DisGeNET
Set type: genes associated with a disease
Resource: https://www.disgenet.org

Genes (30):
CHAMP1 SNRPN ELP1 SNORD115-1 MKRN3-AS1 NPAP1 DEAF1 OPA1 SNORD116-1 SNHG14 FLII GJB1 RAI1 ABCA1 HSPB1 IQSEC2 NTRK1 PRPS1 MKRN3 AIFM1 HERC2 NOTCH3 SCN9A SHANK3 MAGEL2
NDN CCT5 PWRN1 PWAR1 LIFR

Gene set: Impaired pain sensation
